Organism: Homo sapiens
Source: Harmonizome dataset HMDB Metabolites of Enzymes
Set type: metabolite
Association: protein-metabolite associations by manual literature curation
Measurement: association by literature curation

Genes (108):
PLCG1, PLCD3, PLEKHM3, CDC42BPB, BRAF, ARAF, RASGRP2, ROCK2, MOGAT1, ARHGEF28, ROCK1, PNLIP, LIPC, PLPP1, PLCG2, PNPLA2, AWAT1, UNC13B, PITPNM1, PRKCD, PRKCG, MOGAT3, AWAT2, LIPG, RASGRP4,
PRKCA, PRKCB, DEF8, DGKK, RASGRP1, PNPLA3, AKAP13, PRKCQ, RASSF1, DGKE, ARHGAP45, DGKG, PNLIPRP1, PLCZ1, DGKH, CDIPT, DGAT2, PLCE1, GMIP, CDS2, AGK, PRKD3, RAF1, DGKD, DGKI,
PRKCE, CDS1, PRKD2, PLCB4, PLPP3, DGKB, PNLIPRP2, PLCD4, PNPLA4, MOGAT2, MYO9B, CDC42BPA, CIT, PLEKHM1, DGAT1, DAGLA, SGMS1, VAV2, PRKCZ, TNS2, CDC42BPG, PLCB2, KSR2, LIPE, PLCH2,
TRPC3, SGMS2, GAL3ST1, PLCD1, PRKD1, DGKA, PRKCH, ARHGEF2, UNC13A, PLCB3, UNC13C, PCYT1A, CHPT1, TRPC6, PGS1, PLCB1, LPL, LIPF, SLC27A1, DAGLB, RAPGEF2, CEL, DGKQ, PNLIPRP3, DGAT2L6,
KSR1, STAC3, PRKCI, PLCH1, ARHGAP29, VAV3, TRPC7, PLPP2

Gene list: DG(18:1n9/0:0/24:1n9)
Link: http://www.hmdb.ca/metabolites/HMDB56201
